Organism: Caenorhabditis elegans
Source: WormEnrichr library Coexpression Predicted GO Biological Process 2018
Set type: genes predicted for the term from their co-expression with genes already linked to it

Genes (69):
- tbcd-1 (Tubulin-specific chaperone D)
- dna-2 (DNA replication ATP-dependent helicase/nuclease DNA2)
- cep-1 (Transcription factor cep-1)
- swah-1 (ANK_REP_REGION domain-containing protein)
- C17G10.1 (uS12 prolyl 3-hydroxylase)
- nos-1 (Nanos-type domain-containing protein)
- aap-1 (SH2 domain-containing protein)
- F52C6.3 (Ubiquitin-like domain-containing protein)
- nrde-1 (Dynein regulatory complex subunit 7;SWIM-type domain-containing protein)
- xpa-1 (XPA C-terminal domain-containing protein)
- msh-6 (DNA mismatch repair protein)
- tpp-2 (Tripeptidyl-peptidase 2)
- pold-1 (DNA polymerase delta catalytic subunit)
- cku-70 (Ku domain-containing protein)
- mtcu-1 (TrmE-type G domain-containing protein)
- tim-1 (Protein timeless homolog)
- ints-2 (INTegrator complex Subunit homolog)
- sun-1 (Sun domain-containing protein 1)
- rtel-1 (Regulator of telomere elongation helicase 1 homolog)
- rad-50 (DNA repair protein rad-50;Zinc-hook domain-containing protein)
- orc-1 (Origin recognition complex subunit 1)
- acl-11 (Phospholipid/glycerol acyltransferase domain-containing protein)
- nop-1 (Pseudocleavage protein nop-1)
- hira-1 (Protein HIRA;Protein HIRA-like C-terminal domain-containing protein)
- sep-1 (Separin homolog sep-1)
- exo-3 (DNA-(apurinic or apyrimidinic site) endonuclease;exodeoxyribonuclease III)
- clk-2 (Telomere length regulation protein clk-2)
- msh-2 (DNA mismatch repair proteins mutS family domain-containing protein)
- wrn-1 (ATP-dependent helicase wrn-1)
- ari-1.4 (Ariadne domain-containing protein;RBR-type E3 ubiquitin transferase)
- F56D2.2 (RBR-type E3 ubiquitin transferase)
- mtrf-1L (Peptide chain release factor 1;putative peptide chain release factor 1, mitochondrial)
- smgl-2 (ATP-dependent RNA helicase DHX34)
- mre-11 (Double-strand break repair protein mre-11)
- rrf-3 (RNA-directed RNA polymerase)
- npp-15 (Nuclear pore complex protein 15)
- erl-1 (Erlin)
- tbck-1 (TBC domain-containing protein kinase-like protein)
- rod-1 (Kinetochore-associated protein rod-1)
- slx-1 (Structure-specific endonuclease subunit SLX1 homolog)
- F44B9.8 (putative replication factor C subunit 5)
- polq-1 (DNA polymerase theta)
- aos-1 (SUMO-activating enzyme subunit aos-1)
- prp-18 (Pre-mRNA-splicing factor 18)
- vps-51 (Vacuolar protein sorting-associated protein 51 homolog)
- scc-1 (Sister chromatid cohesion protein 1)
- hop-1 (Presenilin hop-1)
- exo-1 (Exonuclease 1)
- mlst-8 (Target of rapamycin complex subunit lst8)
- mut-14 (RNA helicase)
- apc-1 (Anaphase-promoting complex subunit 1)
- K12D12.5 (RNase H domain-containing protein)
- pash-1 (DRBM domain-containing protein)
- cdk-11.1 (Cyclin-dependent kinase 11.1)
- him-3 (HORMA domain-containing protein)
- F45G2.9 (rRNA methyltransferase 2, mitochondrial)
- sir-2.4 (NAD-dependent protein deacetylase sir-2.4)
- tdpt-1 (5'-tyrosyl-DNA phosphodiesterase)
- mut-7 (Exonuclease mut-7)
- eri-1 (3'-5' exonuclease eri-1)
- gtf-2H3 (General transcription factor IIH subunit 3)
- fan-1 (Fanconi-associated nuclease;Fanconi-associated nuclease 1 homolog)
- klp-19 (Kinesin-like protein klp-19)
- ima-1 (Importin subunit alpha-1)
- such-1 (Suppressor of spindle checkpoint defect 1)
- met-2 (Histone-lysine N-methyltransferase met-2)
- him-1 (Structural maintenance of chromosomes protein 1)
- msh-5 (MutS protein homolog 5)
- htp-3 (HORMA domain-containing protein)

Gene set: tRNA processing (GO:0008033)
